Gene list: DFFB
Species: Homo sapiens
Database: Harmonizome dataset Pathway Commons Protein-Protein Interactions
Description: DNA fragmentation factor, 40kDa, beta polypeptide (caspase-activated DNase). Apoptosis is a cell death process that removes toxic and/or useless cells during mammalian development. The apoptotic process is accompanied by shrinkage and fragmentation of the cells and nuclei and degradation of the chromosomal DNA into nucleosomal units. DNA fragmentation factor (DFF) is a heterodimeric protein of 40-kD (DFFB) and 45-kD (DFFA) subunits. DFFA is the substrate for caspase-3 and triggers DNA fragmentation during apoptosis. DFF becomes activated when DFFA is cleaved by caspase-3. The cleaved fragments of DFFA dissociate from DFFB, the active component of DFF. DFFB has been found to trigger both DNA fragmentation and chromatin condensation during apoptosis. Alternatively spliced transcript variants encoding distinct isoforms have been found for this gene but the biological validity of some of these variants has not been determined. [provided by RefSeq, Sep 2013] (NCBI Entrez Gene Database, 1677)
Link: http://www.ncbi.nlm.nih.gov/gene/1677
Set type: interacting protein
Association: protein-protein associations from low-throughput or high-throughput protein-protein interaction data
Measurement: association by data aggregation

Genes (38):
- APP (amyloid beta precursor protein)
- BMI1 (BMI1 proto-oncogene, polycomb ring finger)
- CAND1 (cullin associated and neddylation dissociated 1)
- CASP3 (caspase 3)
- CBX2 (chromobox 2)
- CBX4 (chromobox 4)
- CBX6 (chromobox 6)
- CBX8 (chromobox 8)
- CIDEB (cell death inducing DFFA like effector b)
- COPS5 (COP9 signalosome subunit 5)
- CUL1 (cullin 1)
- CUL2 (cullin 2)
- CUL5 (cullin 5)
- DFFA (DNA fragmentation factor subunit alpha)
- H1-0 (H1.0 linker histone)
- H1-1 (H1.1 linker histone, cluster member)
- H1-3 (H1.3 linker histone, cluster member)
- H1-5 (H1.5 linker histone, cluster member)
- H4C6 (H4 clustered histone 6)
- HECTD1 (HECT domain E3 ubiquitin protein ligase 1)
- HMGB1 (high mobility group box 1)
- HMGB2 (high mobility group box 2)
- LRRK2 (leucine rich repeat kinase 2)
- MARCKS (myristoylated alanine rich protein kinase C substrate)
- NEDD8 (NEDD8 ubiquitin like modifier)
- NRF1 (nuclear respiratory factor 1)
- NUBP1 (NUBP iron-sulfur cluster assembly factor 1, cytosolic)
- PARP2 (poly(ADP-ribose) polymerase 2)
- PHC1 (polyhomeotic homolog 1)
- PHC2 (polyhomeotic homolog 2)
- PHC3 (polyhomeotic homolog 3)
- RING1 (ring finger protein 1)
- RNF2 (ring finger protein 2)
- RYBP (RING1 and YY1 binding protein)
- TOP2A (DNA topoisomerase II alpha)
- UBC (ubiquitin C)
- USP11 (ubiquitin specific peptidase 11)
- YAF2 (YY1 associated factor 2)
